TBC1D5
Homo sapiens, miEAA, miRTarBase mature

microRNAs (10):
hsa-miR-329-5p, hsa-miR-361-3p, hsa-miR-3679-3p, hsa-miR-375-3p, hsa-miR-377-5p, hsa-miR-4446-5p, hsa-miR-493-5p, hsa-miR-6086, hsa-miR-655-5p, hsa-miR-6779-3p
